# electric organ

Organism: Homo sapiens
Source: Harmonizome dataset TISSUES Text-mining Tissue Protein Expression Evidence Scores
Set type: tissue
Association: protein-tissue associations from automated text-mining of biomedical literature
Measurement: association by text-mining

A specialized tract of tissue (as in the electric eel) in which electricity is generated. (BRENDA Tissue and Enzyme Source Ontology, BTO_0000376)

Genes (153):
ACHE, CHRNA4, RAPSN, DNAH8, PORCN, THTPA, BCHE, DMD, EMC7, CZIB, ELL, STX8, VAPA, CHAT, OARD1, ENTPD1, CHRNA1, CALM3, CALM2, CALM1, CKMT1A, TBK1, CKM, CKMT2, SRRM2,
LUZP6, CKMT1B, TMPO, DAG1, ATP11A, PLA2G1B, SIVA1, CKB, NT5E, UTRN, PLEC, CACTIN, MCC, POTEI, ACT, POTEF, MVP, MGAM, MYRF, SCN3A, NAV1, EHD4, MUSK, LPO, ACSS2,
SLC18A3, TPM1, KCNA6, NEB, SNTB1, MYF6, SCN8A, DNAJC5, ACTG2, EHD2, ST8SIA2, VDAC3, MYOD1, KCNA1, DES, SYN1, TAC1, PRIMA1, ERH, GAK, ACTA2, AK1, LMAN1, SGPL1, PCLO,
EHD1, ATP6V0C, LAMB2, CACYBP, KRT2, FYN, NUTF2, MYF5, MYOG, RAB3A, SYP, SERPINA3, GAPDHS, ENTPD8, ICMT, AHNAK, NALF2, CALU, YWHAG, PPP1R17, B3GAT1, VCL, SCN4A, CLC, VDAC2,
SCN1B, ENTPD3, RAP2B, RAB1B, SAR1A, ARF3, FTL, SV2A, SPTB, ANK1, FTH1, HEXA, SOCS3, MYH1, PIK3C2A, GFAP, GNS, SLC6A7, LATS1, DYNLT1, USP9X, SP6, EPS15, NKX6-2, MEGF6,
TXNDC9, CSN3, CHST3, STX3, KCNT2, CSN1S1, HHAT, RHOA, STXBP1, ADORA1, LSS, VDAC1, FLOT1, AGAP2, ANXA4, ENGASE, AP1M2, AP2M1, SRY, SYT1, LAMA2, KCNA2, JAG2, KCNA5, CNOT2,
MEF2C, ALLC, ID2
